Organism: Homo sapiens
Source: DGIdb

Targets (14):
- PTGER2 (prostaglandin E receptor 2): TTD
- IMPDH2 (inosine monophosphate dehydrogenase 2): inhibitor; ChEMBL, GuideToPharmacology, TEND, TTD, TdgClinicalTrial
- IMPDH1 (inosine monophosphate dehydrogenase 1): inhibitor; ChEMBL, GuideToPharmacology, TEND, TdgClinicalTrial
- HUS1 (HUS1 checkpoint clamp component): PharmGKB
- CES2 (carboxylesterase 2): PharmGKB
- UGT1A7 (UDP glucuronosyltransferase family 1 member A7): PharmGKB
- TNF (tumor necrosis factor): PharmGKB
- CES1 (carboxylesterase 1): PharmGKB
- EPO (erythropoietin): NCI
- CYP2C8 (cytochrome P450 family 2 subfamily C member 8): PharmGKB
- AR (androgen receptor): DTC
- IL12A (interleukin 12A): PharmGKB
- PRTN3 (proteinase 3): NCI
- IL15 (interleukin 15): NCI

Compound: MYCOPHENOLATE MOFETIL
